# L-glutamine metabolic process

Organism: Aspergillus nidulans FGSC A4
Source: Gene Ontology annotations
Aspect: biological process
Evidence codes: IBA biological aspect of ancestor; IEA electronic annotation

The chemical reactions and pathways involving glutamine, 2-amino-4-carbamoylbutanoic acid.

Genes annotated directly (1):
- pyrABCN: involved in, IBA; IEA

Genes annotated directly: involved in, IEA (14):
- ANIA_00200 (type 1 glutamine amidotransferase)
- ANIA_00490 (putative CTP synthase)
- ANIA_01092 (glutamine amidotransferase subunit DUG3)
- ANIA_03677 (asparagine synthetase domain-containing protein)
- ANIA_04401 (asparagine synthetase B)
- ANIA_05134 (glutamate synthase (NADH))
- ANIA_06141 (putative pyridoxal 5'-phosphate synthase pyroB)
- ANIA_08121 (phosphoribosylformylglycinamidine synthase)
- ANIA_08754 (asparagine synthetase B family protein)
- ANIA_10837 (amidophosphoribosyltransferase)
- cpa-1
- gfa1 (glutamine--fructose-6-phosphate transaminase (isomerizing) GFA1)
- pabaA
- trpE (anthranilate synthase TRP2)

Further genes annotated to more specific terms (3):
- glnA (glutamate--ammonia ligase)
- ANIA_07451 (glutamate dehydrogenase (NAD(+)))
- ANIA_06654 (glutamine synthetase family protein)

Identifier: GO:0006541
Synonyms: glutamine metabolism
Parent terms: is a proteinogenic amino acid metabolic process
Child terms with annotated genes: ammonia assimilation cycle (3); L-glutamine biosynthetic process (2)
